Azatadine H1-Antihistamine Action
Mus musculus, SMPDB, Enrichment Map gene sets

Identifier: SMP0059865
Note: members projected from human orthologs

Genes (8):
- Itpr1 (inositol 1,4,5-trisphosphate receptor 1)
- Hrh1 (histamine receptor H1)
- Gnaq (guanine nucleotide binding protein, alpha q polypeptide)
- Gng2 (guanine nucleotide binding protein (G protein), gamma 2)
- Prkcb (protein kinase C, beta)
- Gnb1 (guanine nucleotide binding protein (G protein), beta 1)
- Nfkb1 (nuclear factor of kappa light polypeptide gene enhancer in B cells 1, p105)
- Plcb1 (phospholipase C, beta 1)
